GO term: dioxygenase activity
Species: Bos taurus
Database: Gene Ontology annotations
Description: Catalysis of the incorporation of both atoms of molecular oxygen (O2) into the substrate.
Identifier: GO:0051213
Parent terms: is a oxidoreductase activity
Child terms with annotated genes: oxidoreductase activity, acting on single donors with incorporation of molecular oxygen, incorporation of two atoms of oxygen (23); 2-oxoglutarate-dependent dioxygenase activity (66)
Aspect: molecular function
Evidence codes: IEA electronic annotation

Genes annotated directly (1):
- ALKBH3 (alkB homolog 3, alpha-ketoglutarate dependent dioxygenase): enables, IEA

Further genes annotated to more specific terms (88):
- KDM6A (lysine demethylase 6A)
- P4HTM (prolyl 4-hydroxylase, transmembrane)
- KDM4A (lysine demethylase 4A)
- CDO1 (cysteine dioxygenase type 1)
- TMLHE (trimethyllysine hydroxylase, epsilon)
- METTL3 (methyltransferase 3, N6-adenosine-methyltransferase complex catalytic subunit)
- ALOX15B (arachidonate 15-lipoxygenase type B)
- KDM3A (lysine demethylase 3A)
- ALKBH7 (alkB homolog 7)
- P3H3 (prolyl 3-hydroxylase 3)
- TDO2 (tryptophan 2,3-dioxygenase)
- P4HA3 (prolyl 4-hydroxylase subunit alpha 3)
- BCO2 (beta-carotene oxygenase 2)
- JMJD7 (jumonji domain containing 7)
- KDM1A (lysine demethylase 1A)
- ALKBH8 (alkB homolog 8, tRNA methyltransferase)
- TET1 (tet methylcytosine dioxygenase 1)
- OGFOD3 (2-oxoglutarate and iron dependent oxygenase domain containing 3)
- HAAO (3-hydroxyanthranilate 3,4-dioxygenase)
- P4HA2 (prolyl 4-hydroxylase subunit alpha 2)
- ADI1 (acireductone dioxygenase 1)
- PTGS2 (prostaglandin-endoperoxide synthase 2)
- ALKBH5 (alkB homolog 5, RNA demethylase)
- P4HB (prolyl 4-hydroxylase subunit beta)
- ALKBH6 (alkB homolog 6)
- EGLN2 (egl-9 family hypoxia inducible factor 2)
- ALKBH1 (alkB homolog 1, histone H2A dioxygenase)
- OGFOD1 (2-oxoglutarate and iron dependent oxygenase domain containing 1)
- KDM4B (lysine demethylase 4B)
- KDM6B (lysine demethylase 6B)
- ADO (2-aminoethanethiol dioxygenase)
- KDM4C (lysine demethylase 4C)
- PLOD3 (procollagen-lysine,2-oxoglutarate 5-dioxygenase 3)
- RPE65 (retinoid isomerohydrolase RPE65)
- BBOX1 (gamma-butyrobetaine hydroxylase 1)
- ALKBH4 (alkB homolog 4, lysine demethylase)
- KDM5B (lysine demethylase 5B)
- KDM8 (lysine demethylase 8)
- HGD (homogentisate 1,2-dioxygenase)
- ALOX12B (arachidonate 12-lipoxygenase, 12R type)
- PHYHD1 (phytanoyl-CoA dioxygenase domain containing 1)
- EGLN3 (egl-9 family hypoxia inducible factor 3)
- KDM2A (lysine demethylase 2A)
- A0ABI0NQ98
- EGLN1 (egl-9 family hypoxia inducible factor 1)
- HPDL (4-hydroxyphenylpyruvate dioxygenase like)
- JMJD4 (jumonji domain containing 4)
- TET3 (tet methylcytosine dioxygenase 3)
- PHF8 (PHD finger protein 8)
- P3H1 (prolyl 3-hydroxylase 1)
- P4HA1 (prolyl 4-hydroxylase subunit alpha 1)
- BCO1 (beta-carotene oxygenase 1)
- RIOX2 (ribosomal oxygenase 2)
- TYW5 (tRNA-yW synthesizing protein 5)
- PTGS1 (prostaglandin-endoperoxide synthase 1)
- HR (HR lysine demethylase and nuclear receptor corepressor)
- ALOX5 (arachidonate 5-lipoxygenase)
- ALOX12 (arachidonate 12-lipoxygenase, 12S type)
- PHYH (phytanoyl-CoA 2-hydroxylase)
- IDO2 (indoleamine 2,3-dioxygenase 2)
- ALOX12E (arachidonate lipoxygenase, epidermal)
- ETHE1 (ETHE1 persulfide dioxygenase)
- RAD23A (RAD23 homolog A, nucleotide excision repair protein)
- ALOXE3 (arachidonate lipoxygenase 3)
- ALKBH2 (alkB homolog 2, alpha-ketoglutarate dependent dioxygenase)
- ASPH (aspartate beta-hydroxylase)
- KDM7A (lysine demethylase 7A)
- LOC132344466 (lysine-specific demethylase 6A)
- ALOX15 (arachidonate 15-lipoxygenase)
- KDM3B (lysine demethylase 3B)
- KDM2B (lysine demethylase 2B)
- RAD23B (RAD23 homolog B, nucleotide excision repair protein)
- JMJD6 (jumonji domain containing 6, arginine demethylase and lysine hydroxylase)
- RSBN1 (round spermatid basic protein 1)
- KDM5A (lysine demethylase 5A)
- OGFOD2 (2-oxoglutarate and iron dependent oxygenase domain containing 2)
- P3H2 (prolyl 3-hydroxylase 2)
- FTO (FTO alpha-ketoglutarate dependent dioxygenase)
- PLOD2 (procollagen-lysine,2-oxoglutarate 5-dioxygenase 2)
- HSPBAP1 (HSPB1 associated protein 1)
- RIOX1 (ribosomal oxygenase 1)
- IDO1 (indoleamine 2,3-dioxygenase 1)
- KDM5C (lysine demethylase 5C)
- LOC524768 (lysine-specific demethylase 4D)
- PLOD1 (procollagen-lysine,2-oxoglutarate 5-dioxygenase 1)
- HPD (4-hydroxyphenylpyruvate dioxygenase)
- TET2 (tet methylcytosine dioxygenase 2)
- HIF1AN (hypoxia inducible factor 1 subunit alpha inhibitor)
